Set: phenylpropanoid biosynthesis
Species: Homo sapiens
Database: Harmonizome dataset KEGG Pathways
Description: The chemical reactions and pathways resulting in the formation of aromatic derivatives of trans-cinnamic acid. (Gene Ontology, GO_0009699)
Set type: pathway
Association: protein-pathway associations from curated pathways
Measurement: association by literature curation

Genes (7):
EPX, GBA1, GBA3, LPO, MPO, PRDX6, TPO
